Curated Gene Ontology annotations of one organism
Evidence codes: IDA direct assay; ISS sequence or structural similarity

L-methionine biosynthetic process (biological process, GO:0071265)
- hom (Homoserine dehydrogenase): involved in, ISS

L-threonine biosynthetic process (biological process, GO:0009088)
- hom: involved in, ISS

peptide metabolic process (biological process, GO:0006518)
- pepT (Peptidase T): involved in, IDA PMID:15752689

proteolysis (biological process, GO:0006508)
- pepT: involved in, IDA PMID:15752689

NAD+ binding (molecular function, GO:0070403)
- hom: enables, ISS

homoserine dehydrogenase activity (molecular function, GO:0004412)
- hom: enables, ISS

peptidoglycan glycosyltransferase activity (molecular function, GO:0008955)
- ftsW (Probable peptidoglycan glycosyltransferase FtsW): enables, ISS

phosphoenolpyruvate-protein phosphotransferase activity (molecular function, GO:0008965)
- ptsI (Phosphoenolpyruvate-protein phosphotransferase): enables, ISS

tripeptide aminopeptidase activity (molecular function, GO:0045148)
- pepT: enables, IDA PMID:15752689

Organism: Lactococcus cremoris
